Organism: Caenorhabditis elegans
Source: WormEnrichr library Coexpression Predicted GO Molecular Function 2018
Set type: genes predicted for the term from their co-expression with genes already linked to it

Genes (199):
C45E5.1, vha-16, abhd-3.2, oatr-1, acox-1.2, vha-5, glt-1, ftn-2, aqp-7, fard-1, zmp-2, acox-1.6, alh-3, T16G12.1, kmo-1, mrp-1, Y32F6B.1, asp-5, mct-3, elo-5, pcp-3, ctsa-2, nep-2, ipgm-1, pgp-3,
gta-1, aat-4, mxl-3, nduf-9, ctsa-1.1, asb-2, asp-1, itr-1, him-4, R09F10.1, sgk-1, dpyd-1, alh-9, C38H2.2, ugt-21, mrp-3, gly-8, cah-4, slc-36.2, inx-15, ctsa-3.1, ctsa-1.2, R07E3.1, acaa-2, Y32F6A.4,
acox-1.4, B0395.3, zmp-3, prdh-1, gob-1, alh-12, dhcr-24, ugt-58, kcc-1, aat-6, acox-1.1, daf-9, acox-1.5, cest-2.2, gcp-2.1, ctl-2, ceeh-1, atad-3, spl-1, pcp-4, rhr-1, alh-1, Y7A5A.1, C31H5.6, acl-7,
hyl-2, cept-1, eppl-1, elo-2, zipt-13, C14H10.3, best-14, adk-1, nhx-8, mct-4, AC3.5, ugt-16, F56F10.1, nuo-5, ugt-42, C26B9.5, Y16B4A.2, nkb-3, apy-1, gst-10, pept-1, vha-12, elo-3, gon-1, vha-6,
lev-11, K02F3.2, K12H4.7, vha-4, ZC434.9, asp-2, cpr-4, alh-5, ugt-7, gst-42, F09E5.3, pmt-2, pbo-4, trak-1, B0303.11, cdf-2, tpi-1, gsnl-1, ech-7, tdo-2, cpz-2, ugt-65, gldc-1, C04E12.4, vha-11,
ugt-12, eelo-2, csq-1, bcat-1, anmt-2, ltah-1.2, haf-9, haf-4, asg-2, tba-4, hpd-1, maoc-1, cpr-5, nhr-8, ctl-1, kat-1, Y39G8B.1, klo-1, nas-37, ctsa-4.1, elo-6, alh-4, Y47G6A.19, cest-13, dnj-7,
gcst-1, ges-1, abt-4, ugt-17, smd-1, hex-2, ads-1, ech-5, inx-16, C18B2.5, dhs-3, cpna-1, C05C8.7, ugt-6, zip-3, K07E3.4, exc-15, dpy-18, fshr-1, gly-5, F32H5.1, gba-4, tnt-2, nhx-2, unc-54,
pcp-1, amt-4, ugt-48, aco-1, sdha-1, hmit-1.3, daf-22, got-1.2, gst-36, phy-2, F35C8.5, dnpp-1, zipt-2.1, bli-3, alh-6, cyp-33C9, mppa-1, gba-1, T04B8.5, haao-1, asp-3, hprt-1, aqp-8, pcp-2

Gene set: oxidoreductase activity, acting on the CH-CH group of donors, NAD or NADP as acceptor (GO:0016628)
